Organism: Mus musculus
Source: Enrichr library Allen Brain Atlas
Set type: genes expressed above or below the brain average in a brain structure
Resource: http://www.brain-map.org/

Up-regulated or higher (301):
ZNF274, Ehf, Gnrh1, Cdhr1, Pdlim5, Htr7, Rad17, Chrna10, Kdm6a, Sp8, Lmnb2, Mycbp, Csdc2, Xrcc3, Foxn4, Zfp516, Nsd2, Zbtb5, Adamts5, Nfatc3, Sestd1, Kank3, Myo1g, Ano6, Prokr2,
Qrfp, Eya3, Igsf3, Rab8a, Dcx, Prim1, Top2b, Kif26a, Radil, Cpa6, Cr2, Slco4c1, Vipr2, Plekha2, C1qtnf6, Rrm2b, ZNF267, Arid1a, Mdh1b, Ctbp2, Sox4, Tm7sf3, Tmpo, ZNF799, Tph1,
Fam184a, Pcdha6, Gngt2, Scgn, Crx, Lrp2, Pglyrp3, Sarnp, Eomes, Npffr2, Rusc1, Alx4, Upf3b, Nphp1, Smarcad1, Ccna2, Med11, Or10v1, Clcn1, Dact1, Rgr, Brms1, Insyn2a, Ankrd1, Mis18bp1,
Art1, Chsy1, Pcbp3, Apc, Gpr19, Gngt1, Pax6, Haus6, Syt10, Fam20c, Ankrd23, Entpd8, Klk9, Adra1a, Cyp20a1, Ppfibp1, Hus1, Adamts19, C10ORF2, Phf6, C1ORF185, Tmem39b, Slc12a9, Ccnl1, Pcdhb8,
Pcdha9, Prdm1, C11ORF84, Itga1, Rassf8, Stxbp3, Tshz1, Cpsf4, Arhgap6, Gpr61, Ciao2a, Gucy2f, Arx, Amhr2, Metap1d, Fgfrl1, C1d, Grip2, Efcab5, Mapkbp1, Trdn, Nup107, Ppm1j, Nup214, Cd300ld,
Rasa2, Snai3, Inhba, Abt1, Ubd, Phf2, Pacsin2, Runx1t1, H1f3, Pcdhga10, Eml5, Mto1, Kcnh5, Aldob, Syvn1, Bub1b, Ydjc, Serinc5, Zfp503, Ctdsp1, Gpr149, Cacng5, Gpsm1, Pcdhga9, Tfcp2l1,
Bmp10, Inppl1, Syk, Trpm1, Cyp8b1, Arhgap31, Il1rn, Lrfn3, Tlr2, Ccdc57, Sall1, Dclk2, Cimap1c, Chst4, Map3k1, Ablim3, C15ORF39, Pcdhb5, Kcnb2, Slc22a3, Cic, Plcb2, Zfp202, Rfx1, Ghdc,
Cd79b, Zbtb7c, ZNF205, Il6, Col24a1, Spag11b, Csn3, Pcdha4, Filip1l, Dclre1c, Rac2, Gng4, Ptbp1, Pou3f4, Senp7, Amigo1, Zswim6, Ccdc88a, Ncapg2, Kdm6b, Agbl2, Snapc5, Tlr1, Efna4, Slc22a14,
C11ORF96, Fgf4, Ahrr, Pgap1, Chic2, Rnasel, Lrrc55, Kcnd1, CXORF23, Panx1, Fancl, Tjp1, Tgm6, Ctbs, Rinl, Pkhd1l1, Mcub, Kdelr2, Tmem91, Nmb, Acvr2b, Pitpnm3, Abcd3, Pcdh18, Dpp4,
Lama3, Prpf4b, Bpifb6, E2f5, Ift74, Tceal7, C15ORF41, Clca2, Apold1, Sertad4, Npc1l1, Lgr5, Cep170, Capn6, Zbtb12, Gprc5b, Ipo13, Otx1, Sos2, Ntn3, Il20rb, Gata5, Hat1, Ift27, Tbx21,
Lrch2, Hoxa3, Ptger2, Vsig2, C6ORF118, Sh3bp4, Ms4a13, Trim24, Dll1, Wiz, Neil1, Uhrf2, Il1b, Cask, Ift140, Fcrla, Sema3c, C2ORF57, Camsap3, Bend7, Pcdha10, Smyd1, C3ORF18, Itga6, Incenp,
Cemip2, Lgr6, Bard1, Bpifa2, Plin1, CXORF66, Tent4b, Slc12a1, Zfp583, Gnai3, Ube2e3, Gsx1, Traf4, Hdac5, Kif2a, Mxd3, Lonrf3, Sack1b, Wdfy1, Shkbp1, Gpr141, Sntg2, Kcnk5, Gabrr2, Tab1,
Selp

Down-regulated or lower (300):
A1bg, Abhd14b, Acsl1, Adam23, Adamts2, Adgrl2, Agrn, Agrp, Ak8, Akr7a5, Alas1, Aldh1l1, Anapc4, Ankmy2, Ankrd24, Ankrd33, Anxa9, Armc9, Arr3, Atg4b, Atl3, Atp5if1, Atp5mc3, Atp5po, Atp8a2,
Bcl2l2, Bex3, Bloc1s1, Brd8, Btd, Cabp7, Hpca, Cacna2d3, Carmil3, Ccdc136, Ccdc137, Ccdc28a, Cd1d1, Cd83, Chga, Chrna4, Ciao1, Clic6, Cmtm4, Cnr1, Col15a1, Commd5, Coq7, Cox7a2l, Cpeb2,
Crat, Creb3l3, Crlf2, Ctps1, Ctsb, Cyp26b1, Dbnl, Dctd, Ddit4l, Ddx39a, Ddx52, Dgkq, Dip2a, Dnaja2, Dnajb12, Dtnb, E2f1, E2f6, Ecel1, Eef1g, Eef2, Eif4a3, Elmod1, Emcn, Eml2,
Eml6, Emx1, Endod1, Enpp5, Entpd1, Entpd6, Entrep1, Etfa, Ets1, F2r, F3, Fam20b, Fam98c, Fbln1, Fgf13, Fgl1, fh, Folr2, Foxl1, Frmd5, Fzr1, Gas1, Gas6, Gast, Gfra1,
Ghitm, Glo1, Glra2, Glrb, Gnas, Gng3, Gnpat, Gpr108, Gpr137, Gpr37, Gps1, Gramd1a, Grin3a, Gtf3c2, Hapln4, Hax1, Hcrtr1, Hdac8, Hgsnat, Hmx3, Hoxc9, Hoxd9, Hspb7, Hspd1, Htr1b,
Htr2c, Il17b, Insl5, Ints9, Iqsec1, Isca1, Kazn, Kcnab1, Kcnj16, Kctd10, Kdm4d, KIAA0020, KIAA0391, Kif22, Kifap3, Kifc2, Klc2, Klf7, Lamtor2, Ldlr, Lmbr1l, Lmod3, Lrrc52, Lynx1, Lypd6b,
Magel2, Map4k2, Mapk10, Mapk9, Mark4, Mblac2, Mcam, Mcrip2, Mdh2, Med29, Mfap2, Mfsd6, Mif, Mki67, Mlana, Mmaa, Morc1, Mpnd, Mrpl35, Mrps31, Mrps35, Mttp, Mul1, Mus81, Myo1c,
Nap1l2, Ndn, Ndufb8, Ndufs8, Ndufv2, Nectin2, Nefh, Nfkbie, Nit2, Nme2, Nmnat2, Nmrk2, Myc, Npdc1, Nr3c1, Ntrk1, Olfml2b, Omg, Or4m1, Orc3, Osbpl6, Padi6, Pafah1b1, Pak3, Pcyox1,
Pdcl3, Pgm2l1, Phospho2, Picalm, Plin5, Pllp, Pnpo, Polr2m, Pou2af1, Ppa1, Prkca, Psmc1, Pstpip2, Ptchd3, Pvalb, Rab27b, Rab30, Rabac1, Rabl2, Ran, Rap1gap, Rec8, Reep5, Rela, Resp18,
Ripply3, Rnf115, Rnf144b, Rnh1, Rpl24, Rpl26, Rpp40, Rps21, Rps24, Rrp12, Scnn1g, Sema7a, Septin10, Serping1, Sez6l2, Sfn, Shisa2, Slbp, Slc24a2, Slc25a11, Slc25a33, Slc29a1, Slc35b2, Slc39a14, Smarca2,
Sntn, Specc1, Spint1, Srsf11, Sst, Stk32a, Stmn3, Stmn4, Syngr3, Syt13, Syt2, Syt3, Taf13, Tapt1, Tbc1d7, Tbcb, Tfcp2, Tm2d3, Tmed4, Tmeff1, Tmem186, Tmem219, Tnfrsf12a, Tppp3, Trabd,
Trim28, Trim3, Tsc22d4, Tulp1, Ube2u, Uchl5, Ush1c, Vdac3, Vps28, Vwa1, Washc1, Wnt9a, Ywhab, Ywhah, Ywhaq, Ywhaz, Zfp263, Zfp346, Zfp423, Zfp521, Zfp593, Zfyve19, ZNF665, Zscan22, Zswim1

Gene set: AOB, mitral cell layer
